Organism: Mus musculus
Source: miEAA, GO Annotations indirect mature

microRNAs (113):
- mmu-miR-1199-5p
- mmu-miR-3473b
- mmu-miR-223-3p
- mmu-miR-301b-3p
- mmu-miR-129-2-3p
- mmu-miR-3470b
- mmu-miR-1198-5p
- mmu-miR-804
- mmu-miR-21a-5p
- mmu-miR-412-3p
- mmu-miR-3085-3p
- mmu-miR-19b-3p
- mmu-miR-679-3p
- mmu-miR-361-5p
- mmu-miR-10a-5p
- mmu-miR-3089-5p
- mmu-miR-185-5p
- mmu-miR-365-3p
- mmu-miR-466k
- mmu-miR-194-5p
- mmu-miR-466b-3p
- mmu-miR-1971
- mmu-miR-760-5p
- mmu-miR-883a-3p
- mmu-miR-137-3p
- mmu-miR-511-3p
- mmu-miR-466c-3p
- mmu-miR-1928
- mmu-miR-342-3p
- mmu-miR-376c-3p
- mmu-miR-290a-5p
- mmu-miR-150-5p
- mmu-miR-374c-5p
- mmu-miR-3473a
- mmu-miR-665-3p
- mmu-miR-149-5p
- mmu-miR-331-5p
- mmu-miR-324-5p
- mmu-miR-124-3p
- mmu-miR-30e-5p
- mmu-miR-425-5p
- mmu-miR-466f-3p
- mmu-miR-669e-5p
- mmu-miR-466l-5p
- mmu-miR-466p-3p
- mmu-miR-532-3p
- mmu-miR-466a-5p
- mmu-miR-466d-5p
- mmu-miR-335-3p
- mmu-miR-181a-5p
- mmu-miR-10b-5p
- mmu-miR-5127
- mmu-miR-34b-5p
- mmu-miR-136-5p
- mmu-miR-466o-3p
- mmu-miR-1955-3p
- mmu-miR-1954
- mmu-miR-1190
- mmu-miR-222-3p
- mmu-miR-339-5p
- mmu-miR-455-3p
- mmu-miR-743b-3p
- mmu-miR-466p-5p
- mmu-miR-190a-5p
- mmu-miR-590-5p
- mmu-miR-3971
- mmu-miR-706
- mmu-miR-431-5p
- mmu-miR-1896
- mmu-miR-129-5p
- mmu-miR-763
- mmu-miR-362-5p
- mmu-let-7b-5p
- mmu-miR-5135
- mmu-miR-297b-5p
- mmu-miR-297c-5p
- mmu-miR-3095-5p
- mmu-miR-298-5p
- mmu-miR-129-1-3p
- mmu-miR-1983
- mmu-miR-1931
- mmu-miR-876-5p
- mmu-miR-3094-5p
- mmu-miR-24-3p
- mmu-miR-3110-5p
- mmu-miR-3083-5p
- mmu-miR-882
- mmu-miR-1981-5p
- mmu-miR-5125
- mmu-miR-26a-5p
- mmu-miR-758-3p
- mmu-miR-1943-5p
- mmu-miR-1195
- mmu-miR-221-3p
- mmu-miR-292a-5p
- mmu-miR-466e-5p
- mmu-miR-3064-5p
- mmu-miR-15a-5p
- mmu-miR-709
- mmu-miR-1894-5p
- mmu-miR-1187
- mmu-miR-363-5p
- mmu-miR-340-5p
- mmu-miR-377-3p
- mmu-miR-883b-3p
- mmu-miR-338-3p
- mmu-miR-743a-3p
- mmu-miR-297a-5p
- mmu-miR-466m-3p
- mmu-miR-541-5p
- mmu-miR-3074-1-3p
- mmu-miR-126a-5p
- mmu-miR-466i-5p

microRNA set: potassium channel activity (GO:0005267)
